# Diets-Jongmans syndrome

Organism: Homo sapiens
Source: GenCC gene-disease validity submissions

Genes (1):
- KDM3B (lysine demethylase 3B): definitive (autosomal dominant, Ambry Genetics); strong (autosomal dominant, Illumina) PMID:22615488 PMID:30929739; strong (autosomal dominant, Labcorp Genetics (formerly Invitae)) PMID:25420024 PMID:30929739; strong (autosomal dominant, G2P) PMID:30929739; 1 more

Identifier: MONDO:0030012
